# calcineurin

Organism: Homo sapiens
Source: TransmiR v3, literature

Repressed microRNAs (2):
- hsa-mir-133a: PMID 20177001
- hsa-mir-133b: PMID 20177001
